defense response to protozoan
Danio rerio, Gene Ontology annotations

Reactions triggered in response to the presence of a protozoan that act to protect the cell or organism.

Identifier: GO:0042832
Synonyms: defence response to pathogenic protozoa; defence response to protozoa; defence response to protozoon; defense response to pathogenic protozoa; defense response to protozoa; defense response to protozoon
Parent terms: is a response to protozoan; is a defense response to other organism
Aspect: biological process
Evidence codes: ISS sequence or structural similarity

Genes annotated directly (1):
- batf (basic leucine zipper ATF-like transcription factor): involved in, ISS
